# combined oxidative phosphorylation deficiency 15

Organism: Homo sapiens
Source: Rat Genome Database disease ontology annotations
Evidence codes: IAGP association of genotype and phenotype

A combined oxidative phosphorylation deficiency that has material basis in homozygous or compound heterozygous mutation] in the MTFMT gene on chromosome 15q22.31.

Genes annotated directly (1):
- MTFMT (mitochondrial methionyl-tRNA formyltransferase): IAGP from ClinVar; IAGP from OMIM; IAGP from ClinVar PMID:21907147; 4 more

Identifier: DOID:0111491
Synonyms: COMBINED OXIDATIVE PHOSPHORYLATION DEFECT TYPE 15; COXPD15
Parent terms: is a autosomal recessive disease; is a combined oxidative phosphorylation deficiency
